Periodic fever
Homo sapiens, Enrichr library DisGeNET

Set type: genes associated with a disease
Resource: https://www.disgenet.org

Genes (14):
MEFV TNF MAPK1 GRAP2 MVK IL6 AIMP2 MAPK14 RNF19A AHSA1 POLDIP2 CRK TNFRSF1A XIAP
